# Abnormality of the pulmonary vasculature

Organism: Homo sapiens
Source: Human Phenotype Ontology gene annotations

Genes with this phenotype in their diseases (1):
- FOXC2 (forkhead box C2): Lymphedema-distichiasis syndrome (ORPHA:33001, occasional)

Further genes annotated to more specific terms (247):
CCNQ, GDF2, CFAP221, ESS2, DNAAF6, ZEB2, DAW1, MED16, PIGL, ZIC3, PAX6, RAF1, AASS, DRC4, CFAP53, ADAMTS19, RFC2, ALDH1A2, SOS2, LTBP1, CIROZ, TMEM260, NKX2-5, DNAAF19, IFT43,
DEPDC5, WT1, RIPPLY2, BRD4, TMEM94, WNT4, TRA2B, DNAAF2, AFF4, SKIC2, DNAAF11, ODAD2, MESP2, BCOR, ZMYND10, FBN1, TCIRG1, WNT3, GTF2I, TBX1, SMAD4, CCND1, RRAS2, LFNG, TGFBR2,
PLD1, CCDC39, DOCK6, GPC6, FBLN5, SNX10, LIMK1, DNAH9, DNAAF3, TYR, SPRED2, CFAP74, SOS1, ARSL, LIFR, MYRF, RPGR, NOTCH2, RBPJ, DNAAF5, GGCX, CAPNS1, CRELD1, RSPH3, GDF1,
BAZ1B, GAS2L2, FOXJ1, KLHL20, MLXIPL, RSPH1, BMPR2, SMAD2, MRAS, VHL, BCL11B, BRAF, HES7, SFTPB, TBL2, OFD1, MITF, CHD7, POLR1A, ACVRL1, TTC12, PIGO, DGCR8, RTL1, KDM6A,
CITED2, VPS37D, FLT4, IFT56, TMEM270, RSPH4A, RSPH9, ALDH18A1, EDNRB, DVL3, PTBP1, RPL10, LMNA, PIGN, GPC3, DRC1, BGN, RSPO2, COL5A1, CLCN7, BUD23, TRAIP, TAOK1, ACTA2, PLXND1,
RIT1, ITPR1, CFAP300, DNAH5, DNAH11, DLK1, STK36, SOX10, MEG3, IPO8, TGFBR1, NODAL, TUBG1, CRTAP, DAND5, DNAI1, ODAD3, CDC42, DNAH7, DHCR24, DRC2, DNAJB13, TLL1, PIK3CA, RASA2,
MGP, ENG, CCDC40, SMC1A, ARHGAP31, PPP1CB, DNAL1, UBE2A, NME8, VKORC1, DLL4, STX1A, EOGT, KITLG, NEK10, FKBP6, B3GLCT, NOTCH1, CIROP, FADD, RPS15A, POLA1, ODAD4, AGGF1, ZFPM2,
SKIC3, NCF1, KRAS, PKD1L1, GATA6, BRWD1, KMT2D, FGFR1, ACVR2B, WRN, LTBP4, NIPA1, FRA10AC1, DNAI2, CFAP298, NAA10, SPAG1, SPEF2, HYDIN, SLC2A10, MYH7, EIF4H, CACHD1, GTF2IRD2, CAV1,
LRRC56, ESAM, SMG8, STRA6, EIF2AK4, LZTR1, SMARCA4, DNAAF4, DLL3, DNAAF1, NME5, EFEMP2, CLIP2, KDM6B, CCDC22, ELN, MCIDAS, TRAF7, CCNO, CLXN, RERE, OSTM1, PTPN11, JAG1, SNAI2,
FRYL, CNTN1, GATA4, DGCR2, ODAD1, DGCR6, METTL27, TBX6, TBX5, RRAS, NRAS, TNFSF11, OTUD5, CBL, FOXF1, NIPA2, MED12, MMP21, GTF2IRD1, DNAJC30, CEP295, DNAH1

Identifier: HP:0004930
Synonyms: Abnormality of the lung blood vessels
Parent terms: is a Abnormal lung morphology; is a Abnormality of the vasculature
Child terms with annotated genes: Abnormality of the pulmonary artery (152); Agenesis of pulmonary vessels (1); Peripheral pulmonary vessel aplasia (1); Pulmonary capillary hemangiomatosis (4); Pulmonary arteriovenous malformation (5); Abnormality of the pulmonary veins (97)
